# carotid body glomus cell differentiation

Organism: Mus musculus
Source: Gene Ontology annotations
Aspect: biological process
Evidence codes: IMP mutant phenotype

The process in which a relatively unspecialized cell acquires specialized structural and/or functional features of a glomus cell of the carotid body. The carotid body is a specialized chemosensory organ that helps respond to hypoxia.

Genes annotated directly (1):
- Ascl1 (achaete-scute family bHLH transcription factor 1): acts upstream of or within, IMP (occurs in carotid body; results in acquisition of features of neuroendocrine cell) PMID:15878769

Identifier: GO:0061103
Parent terms: is a neuroendocrine cell differentiation; part of animal organ development
